Organism: Danio rerio
Source: Gene Ontology annotations
Aspect: biological process
Evidence codes: ISS sequence or structural similarity

Genes annotated directly (1):
- apoeb (apolipoprotein Eb): involved in, ISS

Further genes annotated to more specific terms (14):
zdhhc21, zdhhc3a, zdhhc11, zdhhc12b, porcn, selenok, zdhhc9, zdhhc12a, zdhhc2, mboat4, zdhhc8b, nmt2, zdhhc7, zdhhc16a

GO term: lipoprotein biosynthetic process
The chemical reactions and pathways resulting in the formation of any conjugated, water-soluble protein in which the covalently attached nonprotein group consists of a lipid or lipids.
Identifier: GO:0042158
Synonyms: lipoprotein anabolism; lipoprotein biosynthesis; lipoprotein formation; lipoprotein synthesis
Parent terms: is a macromolecule biosynthetic process; is a lipoprotein metabolic process
Child terms with annotated genes: protein lipidation (14)
